poly-pyrimidine tract binding
Schizosaccharomyces pombe, Gene Ontology annotations

Binding to a stretch of pyrimidines (cytosine or uracil) in an RNA molecule.

Identifier: GO:0008187
Parent terms: is a single-stranded RNA binding
Child terms with annotated genes: poly(U) RNA binding (9)
Aspect: molecular function
Evidence codes: IBA biological aspect of ancestor

Genes annotated directly (1):
- prp2 (U2 small nuclear RNA auxiliary factor small subunit, U2AF-59): enables, IBA

Further genes annotated to more specific terms (9):
lsm5, lsm1, lsm6, mei2, dis32, nrd1, lsm3, lsm2, lsm7
